Compound: PD229426
Species: Homo sapiens
Database: Probes & Drugs

Targets (6):
- ALDH1A1 (aldehyde dehydrogenase 1 family member A1): biochemical pActivity 4.4
- SKA: biochemical pActivity 5.44
- MAPT (microtubule associated protein tau): biochemical pActivity 4.95
- HTT (huntingtin): biochemical pActivity 4.45
- LMNA (lamin A/C): biochemical pActivity 4.5
- RORC (RAR related orphan receptor C): biochemical pActivity 4.47
